APC
Homo sapiens, miEAA, miRTarBase mature

microRNAs (18):
hsa-miR-27a-3p, hsa-miR-142-3p, hsa-miR-148a-3p, hsa-miR-210-3p, hsa-miR-218-5p, hsa-miR-106b-5p, hsa-miR-663a, hsa-miR-21-5p, hsa-miR-192-5p, hsa-miR-155-5p, hsa-miR-125b-5p, hsa-miR-129-5p, hsa-miR-590-3p, hsa-miR-186-5p, hsa-miR-106a-5p, hsa-miR-135a-5p, hsa-miR-215-5p, hsa-miR-135b-5p
